GOMF_PHEROMONE_RECEPTOR_ACTIVITY
Mus musculus, MSigDB 2026.2.Mm, GO molecular function

pheromone receptor activity

Exact source: GO:0016503

Members (191):
Vmn1r220, Vmn1r25, Vmn1r194, Vmn1r199, Vmn1r214, Vmn1r43, Vmn1r157, Vmn1r6, Vmn1r202, Vmn1r76, Vmn1r221, Vmn1r46, Vmn1r54, Vmn1r129, Vmn1r208, Vmn1r179, Vmn1r11, Vmn1r209, Vmn1r115, Vmn1r83, Vmn1r121, Vmn1r19, Vmn1r206, Vmn1r142, Vmn1r53,
Vmn1r158, Vmn1r49, Vmn1r27, Vmn1r200, Vmn1r38, Vmn1r35, Vmn1r7, Vmn1r125, Vmn1r32, Vmn1r213, Vmn1r238, Vmn1r1, Vmn1r120, Vmn1r178, Vmn1r94, Vmn1r181, Vmn1r205, Vmn1r56, Vmn1r167, Vmn1r89, Vmn1r229, Vmn1r117, Vmn1r63, Vmn1r230, Vmn1r77,
Vmn1r180, Vmn1r47, Vmn1r44, Vmn1r13, Vmn1r193, Vmn1r16, Vmn1r151, Vmn1r122, Vmn1r70, Vmn1r225, Vmn1r231, Vmn1r228, Vmn1r176, Vmn1r61, Vmn1r159, Vmn1r204, Vmn1r169, Vmn1r42, Vmn1r8, Vmn1r217, Vmn1r127, Vmn1r34, Vmn1r124, Vmn1r36, Vmn1r104,
Vmn1r149, Vmn1r210, Vmn1r29, Vmn1r171, Vmn1r128, Vmn1r196, Vmn1r39, Vmn1r75, Vmn1r201, Vmn1r215, Vmn1r20, Vmn1r207, Vmn1r175, Vmn1r188, Vmn1r192, Vmn1r119, V1ra8, Vmn1r114, Vmn1r68, Vmn1r185, Vmn1r51, Vmn1r227, Vmn1r233, Vmn1r197, Vmn1r74,
Vmn1r73, Vmn1r85, Vmn1r173, Vmn1r9, Vmn1r12, Vmn1r152, Vmn1r80, Vmn1r219, Vmn1r218, Vmn1r234, Vmn1r67, Vmn1r172, Vmn1r40, Vmn1r170, Vmn1r212, Vmn1r58, Vmn1r191, Vmn1r14, Vmn1r2, Vmn1r184, Vmn1r69, Vmn1r4, Vmn1r78, Vmn1r37, Vmn1r226,
Vmn1r31, Vmn1r198, Vmn1r62, Vmn1r3, Vmn1r174, Vmn1r60, Vmn1r10, Vmn1r123, Vmn1r23, Vmn1r236, Vmn1r15, Vmn1r66, Vmn1r160, Vmn1r57, Vmn1r64, Vmn1r50, Vmn1r91, Vmn1r118, Vmn1r26, Vmn1r87, Vmn1r52, Vmn1r48, Vmn1r33, Vmn1r168, Vmn1r21,
Vmn1r103, Vmn1r90, Vmn2r116, Vmn1r88, Vmn1r116, Vmn1r59, Vmn1r232, Vmn1r101, Vmn1r84, Vmn1r79, Vmn1r211, Vmn1r203, Vmn1r126, Vmn1r189, Vmn1r72, Vmn1r28, Vmn1r17, Vmn1r82, Vmn1r235, Vmn1r5, Vmn1r45, Vmn1r55, Vmn1r71, Vmn1r237, Vmn1r22,
Vmn1r18, Vmn1r223, Vmn1r86, Vmn1r222, Vmn1r183, Vmn1r195, Vmn1r177, Vmn1r30, Vmn1r257, Vmn1r24, Vmn1r65, Vmn1r112, Vmn1r113, Vmn1r81, Vmn1r41, Vmn1r224
